Organism: Homo sapiens
Source: miEAA, GO Annotations indirect mature

microRNAs (70):
- hsa-miR-4469
- hsa-miR-6501-5p
- hsa-miR-3124-3p
- hsa-miR-412-3p
- hsa-miR-4300
- hsa-miR-6754-3p
- hsa-miR-3136-5p
- hsa-miR-877-3p
- hsa-miR-6133
- hsa-miR-6129
- hsa-miR-6747-5p
- hsa-miR-6892-3p
- hsa-miR-6857-3p
- hsa-miR-4439
- hsa-miR-367-5p
- hsa-miR-3126-5p
- hsa-miR-6805-3p
- hsa-miR-4685-3p
- hsa-miR-6867-3p
- hsa-miR-5591-5p
- hsa-miR-6842-5p
- hsa-miR-3135b
- hsa-miR-7113-3p
- hsa-miR-122-5p
- hsa-miR-1237-3p
- hsa-miR-7973
- hsa-miR-6499-3p
- hsa-miR-6868-3p
- hsa-miR-143-5p
- hsa-miR-6834-5p
- hsa-miR-1248
- hsa-miR-6734-3p
- hsa-miR-6515-3p
- hsa-miR-4430
- hsa-miR-6808-3p
- hsa-miR-6866-3p
- hsa-miR-6837-3p
- hsa-miR-5088-3p
- hsa-miR-6752-5p
- hsa-miR-4423-5p
- hsa-miR-4302
- hsa-miR-629-3p
- hsa-miR-7110-5p
- hsa-miR-1294
- hsa-miR-3667-3p
- hsa-miR-3194-3p
- hsa-miR-744-3p
- hsa-miR-6875-5p
- hsa-miR-1267
- hsa-miR-4455
- hsa-miR-6790-3p
- hsa-miR-4287
- hsa-miR-188-5p
- hsa-miR-504-3p
- hsa-miR-6855-3p
- hsa-miR-4510
- hsa-miR-6732-5p
- hsa-miR-3652
- hsa-miR-2276-5p
- hsa-miR-6726-5p
- hsa-miR-6130
- hsa-miR-642a-5p
- hsa-miR-5691
- hsa-miR-920
- hsa-miR-4713-5p
- hsa-miR-6821-3p
- hsa-miR-5698
- hsa-miR-4316
- hsa-miR-6127
- hsa-miR-4513

microRNA set: interleukin-2 receptor activity (GO:0004911)
